Transcription factor: Fezf2 (Fez family zinc finger 2)
Species: Mus musculus
Database: DoRothEA, low-confidence levels D and E
Confidence scale: A (highest, curated) to E (lowest, predicted from motifs or co-expression)

Confidence E, positive mode of regulation (318):
1700113H08Rik, 4930524B15Rik, 4933402J07Rik, Abcc12, Abcg8, Adam2, Adam30, Adcy8, Adgb, Adrb3, Agxt2, AI593442, Akp3, Alpi, Alppl2, Ankrd34b, Aqp2, Arhgap36, Armc3, Arx, Asb10, Atoh1, Atp12a, Atp6v0a4, Avp,
Awat2, AY761185, Banf2, Barhl1, Barhl2, Bpifa1, Bpifa3, Bpifa5, C1ql2, Cabs1, Cacng2, Cacng3, Cartpt, Casr, Cbln2, Cby2, Ccdc185, Ccdc42, Ccer1, Cd5l, Cdk5r2, Ceacam15, Ceacam9, Cetn1, Chia1,
Chil3, Chil4, Chil5, Chil6, Chrm1, Chrna1, Chrna4, Cimip1, Cimip4, CK137956, Col6a5, Cplx2, Cpn1, Creg2, Crh, Csn1s1, Csn3, Cst9, Cstdc2, Ctxn3, Cylc1, Cylc2, Cyp24a1, D630023F18Rik, D7Ertd443e,
Dcx, Ddi1, Ddx3y, Defa17, Defa2, Defa20, Defa21, Defa22, Defa23, Defa24, Defa25, Defa26, Defa27, Defa28, Defa29, Defa3, Defa30, Defa31, Defa32, Defa33, Defa34, Defa35, Defa36, Defa37, Defa38,
Defa39, Defa40, Defa41, Defa42, Defa43, Defa5, Defb36, Dgkk, Dll3, Dmrt1, Dmrt3, Dmrtb1, Dmrtc2, Dnajb8, Dpysl5, Drd1, Dusp9, Elf5, Fam181a, Fam216b, Fam25a, Fibcd1, Fmr1nb, Foxg1, Frmpd2,
Fscb, Fshb, Gabra3, Gabra5, Gabrg2, Gabrq, Gad2, Galntl5, Garin3, Garin5b, Ggt1, Gh, Gk2, Gng13, Gpr6, Guca1a, Hao1, Hbq1a, Hbq1b, Hcrt, Hoxc11, Hoxc13, Hoxd13, Hs3st4, Htr2c,
Htr5a, Il1f9, Ina, Isx, Jph3, Kcna1, Kcnj4, Kif2b, Kplce, Krt31, Krt32, Krt33a, Krt33b, Krt34, Krt71, Krt73, Krt75, Krt82, Krtap1-5, Krtap11-1, Krtap3-1, Krtap3-2, Krtap3-3, Krtap4-7, Krtap5-2,
Krtap8-1, Lce1e, Lce1g, Lhx1, Lhx2, Lingo2, Lman1l, Lrfn2, Lrrc10, Lrtm2, Ly6h, Marchf11, Marchf4, Mbl2, Mmd2, Ms4a3, Mt4, Myod1, Myog, Nell1, Neurod2, Neurod6, Ngb, Nkx2-2, Npy,
Nr0b1, Nr2e1, Nrsn1, Ntsr2, Nxph1, Olfm3, Olig2, Opalin, Or2w3, Or2w3b, Otos, Otx1, Otx2, Padi3, Pak5, Paqr9, Pax2, Pcdh8, Pdcl2, Pdha2, Pdyn, Pgk2, Pglyrp4, Pirt, Pklr,
Plcz1, Plppr1, Plppr5, Pmch, Pou3f3, Pou3f4, Ppp1r17, Ppp1r3a, Prodh2, Prr9, Prtn3, Pth, Rit2, Rlbp1, Rpl10l, Rptn, Rundc3a, Saa4, Sall3, Sbsn, Semg1, Serpina7, Serpinb11, Serpinb3a, Serpinb3b,
Serpinb3c, Serpinb3d, Sertm2, Sfta2, Shd, Sim1, Six6, Slc12a3, Slc13a2, Slc17a6, Slc22a6, Slc32a1, Slc39a12, Slco1b2, Slco6c1, Slco6d1, Slitrk1, Sntg1, Sohlh1, Sost, Spaca1, Spaca7, Spata16, Spata3, Spata31d1a,
Spata31d1b, Spata31d1c, Spata31d1d, Spem1, Spink4, Spmap2, Spmip9, Sppl2c, Sprr4, Sst, Sstr3, Stmn4, Svs3a, Svs3b, Syce3, Syt14, Tbata, Tbc1d21, Tbr1, Tcl1, Tex55, Tlx1, Tmco5a, Tmem132d, Tmem229a,
Tmem235, Tmem270, Trh, Trim15, Trpd52l3, Umod, Unc5d, Unc93a, Unc93a2, Uncx, Vstm2a, Vstm2b, Wnt7a, Zbbx, Zdhhc22, Zic3, Zic5, Znrf4
